Phenotype: decreased cellular alanine level
Species: Schizosaccharomyces pombe
Database: PomBase single-locus phenotype annotations
Description: A cell phenotype observed in the vegetative growth phase of the life cycle in which the amount of L-alanine measured in the cell is lower than normal.
Identifier: FYPO:0002748
Synonyms: decreased cellular alanine level during vegetative growth; decreased cellular L-alanine level; decreased level of alanine in cell; reduced cellular alanine level; reduced level of alanine in cell
Parent terms: is a decreased level of substance in cell during vegetative growth

Genes whose perturbation gives this phenotype (2):
- tsc1 (Rheb GAP, hamartin Tsc1): tsc1delta (deletion, Substance quantification) PMID:14718525
- tsc2 (Rheb GAP, tuberin Tsc2): tsc2delta (deletion, Substance quantification) PMID:14718525
